Organism: Rattus norvegicus
Source: miEAA, miRWalk GO mature

microRNAs (2):
- rno-miR-124-3p
- rno-miR-18a-5p

microRNA set: GO0001012 rna polymerase ii regulatory region dna binding
